# anterior region determination

Organism: Xenopus laevis
Source: Gene Ontology annotations
Aspect: biological process
Evidence codes: IDA direct assay; IMP mutant phenotype

Specification of the anterior (head and thoracic segments) of the embryo by the gap genes; exemplified in insects by the actions of hunchback gene product.

Genes annotated directly (2):
- ror2.L (receptor tyrosine kinase like orphan receptor 2 L homeolog): acts upstream of or within, IDA PMID:20823067
- edil3.L (EGF like repeats and discoidin domains 3 L homeolog): acts upstream of or within, IMP PMID:20823067

Identifier: GO:0007355
Parent terms: is a anterior/posterior pattern specification; part of zygotic determination of anterior/posterior axis, embryo
